# radial spoke head 3

Organism: Canis lupus familiaris
Source: Gene Ontology annotations
Aspect: cellular component
Evidence codes: IEA electronic annotation

The portion of the radial spoke 3 that is orthogonal to the elongated stalk and which projects towards the central pair of microtubules within the ciliary axoneme.

Genes annotated directly (1):
- RSPH9 (radial spoke head component 9): part of, IEA

Identifier: GO:0120338
Synonyms: radial spokehead 3
Parent terms: is a radial spoke head; part of radial spoke 3
